GO term: SLIK (SAGA-like) complex
Species: Xenopus laevis
Database: Gene Ontology annotations
Description: A SAGA-type histone acetyltransferase complex that contains a smaller form of Spt7 (lacking the SPT8 binding region) than the fungal SAGA complex, and consequently lacks Spt8. The complex is involved in the yeast retrograde response pathway, which is important for gene expression changes during mitochondrial dysfunction.
Identifier: GO:0046695
Synonyms: SAGA (alt) complex; SALSA complex; SLIK/SALSA complex
Parent terms: is a SAGA-type complex
Aspect: cellular component
Evidence codes: IEA electronic annotation

Genes annotated directly (2):
- taf6.L (TATA-box binding protein associated factor 6 L homeolog): part of, IEA
- taf6l.S (TATA-box binding protein associated factor 6 like S homeolog): part of, IEA
